# TMC7

Organism: Homo sapiens
Source: miEAA, miRTarBase mature

microRNAs (31):
hsa-miR-100-3p, hsa-miR-1227-3p, hsa-miR-1298-5p, hsa-miR-1323, hsa-miR-139-5p, hsa-miR-15b-5p, hsa-miR-191-5p, hsa-miR-1910-5p, hsa-miR-26b-5p, hsa-miR-3121-3p, hsa-miR-3121-5p, hsa-miR-3145-3p, hsa-miR-377-3p, hsa-miR-4438, hsa-miR-455-5p, hsa-miR-4701-5p, hsa-miR-4715-3p, hsa-miR-4719, hsa-miR-4790-3p, hsa-miR-520d-5p, hsa-miR-524-5p, hsa-miR-548e-5p, hsa-miR-548o-3p, hsa-miR-5582-3p, hsa-miR-578,
hsa-miR-643, hsa-miR-6504-3p, hsa-miR-6507-3p, hsa-miR-7151-3p, hsa-miR-8485, hsa-miR-885-5p
